Organism: Homo sapiens
Source: KEA3, Cheng.PPI library
Content: binding partners compiled by Cheng and colleagues

Interacting proteins (137):
- ABL1 (ABL proto-oncogene 1, non-receptor tyrosine kinase)
- AMPH (amphiphysin)
- APLP2 (amyloid beta precursor like protein 2)
- AR (androgen receptor)
- AURKB (aurora kinase B)
- BIRC5 (baculoviral IAP repeat containing 5)
- BIRC6 (baculoviral IAP repeat containing 6)
- BRCA1 (BRCA1 DNA repair associated)
- BRCA2 (BRCA2 DNA repair associated)
- BUB1 (BUB1 mitotic checkpoint serine/threonine kinase)
- CALD1 (caldesmon 1)
- CCNA1 (cyclin A1)
- CCNA2 (cyclin A2)
- CCNB1 (cyclin B1)
- CCNB2 (cyclin B2)
- CCND1 (cyclin D1)
- CCNE1 (cyclin E1)
- CD8A (CD8 subunit alpha)
- CDC25A (cell division cycle 25A)
- CDC25B (cell division cycle 25B)
- CDC25C (cell division cycle 25C)
- CDK7 (cyclin dependent kinase 7)
- CDKN1A (cyclin dependent kinase inhibitor 1A)
- CDKN3 (cyclin dependent kinase inhibitor 3)
- CDT1 (chromatin licensing and DNA replication factor 1)
- CEP55 (centrosomal protein 55)
- CHAF1B (chromatin assembly factor 1 subunit B)
- CKS1B (CDC28 protein kinase regulatory subunit 1B)
- CKS2 (CDC28 protein kinase regulatory subunit 2)
- CNOT7 (CCR4-NOT transcription complex subunit 7)
- CREM (cAMP responsive element modulator)
- CSNK2A1 (casein kinase 2 alpha 1)
- CSNK2B (casein kinase 2 beta)
- CUX1 (cut like homeobox 1)
- CXCR1 (C-X-C motif chemokine receptor 1)
- DAB2 (DAB adaptor protein 2)
- DNM2 (dynamin 2)
- DUT (deoxyuridine triphosphatase)
- E2F1 (E2F transcription factor 1)
- ECT2 (epithelial cell transforming 2)
- EEF1D (eukaryotic translation elongation factor 1 delta)
- EEF2K (eukaryotic elongation factor 2 kinase)
- EIF2AK2 (eukaryotic translation initiation factor 2 alpha kinase 2)
- ERCC2 (ERCC excision repair 2, TFIIH core complex helicase subunit)
- FANCA (FA complementation group A)
- FANCC (FA complementation group C)
- FANCG (FA complementation group G)
- FEN1 (flap structure-specific endonuclease 1)
- FOXM1 (forkhead box M1)
- FOXO1 (forkhead box O1)
- FYN (FYN proto-oncogene, Src family tyrosine kinase)
- GADD45A (growth arrest and DNA damage inducible alpha)
- GADD45B (growth arrest and DNA damage inducible beta)
- GADD45G (growth arrest and DNA damage inducible gamma)
- GFAP (glial fibrillary acidic protein)
- GOLGA2 (golgin A2)
- GORASP1 (golgi reassembly stacking protein 1)
- HMGA1 (high mobility group AT-hook 1)
- HMGA2 (high mobility group AT-hook 2)
- HSPA2 (heat shock protein family A (Hsp70) member 2)
- IL16 (interleukin 16)
- IL3RA (interleukin 3 receptor subunit alpha)
- INCENP (inner centromere protein)
- ITPR1 (inositol 1,4,5-trisphosphate receptor type 1)
- JAK3 (Janus kinase 3)
- KAT5 (lysine acetyltransferase 5)
- KHDRBS1 (KH RNA binding domain containing, signal transduction associated 1)
- KIF11 (kinesin family member 11)
- KIF20B (kinesin family member 20B)
- KRT18 (keratin 18)
- LATS1 (large tumor suppressor kinase 1)
- LMNA (lamin A/C)
- LMNB1 (lamin B1)
- LYN (LYN proto-oncogene, Src family tyrosine kinase)
- LZTS1 (leucine zipper tumor suppressor 1)
- MAP4 (microtubule associated protein 4)
- MAPT (microtubule associated protein tau)
- MCM4 (minichromosome maintenance complex component 4)
- MDM4 (MDM4 regulator of p53)
- MEF2C (myocyte enhancer factor 2C)
- MLKL (mixed lineage kinase domain like pseudokinase)
- MNDA (myeloid cell nuclear differentiation antigen)
- MYC (MYC proto-oncogene, bHLH transcription factor)
- MYT1 (myelin transcription factor 1)
- NDE1 (nudE neurodevelopment protein 1)
- NDEL1 (nudE neurodevelopment protein 1 like 1)
- NES (nestin)
- NPM1 (nucleophosmin 1)
- NSFL1C (NSFL1 cofactor)
- NUP210 (nucleoporin 210)
- PAK6 (p21 (RAC1) activated kinase 6)
- PBK (PDZ binding kinase)
- PCNA (proliferating cell nuclear antigen)
- PIN1 (peptidylprolyl cis/trans isomerase, NIMA-interacting 1)
- PITPNM1 (phosphatidylinositol transfer protein membrane associated 1)
- PKMYT1 (protein kinase, membrane associated tyrosine/threonine 1)
- PLEC (plectin)
- PML (PML nuclear body scaffold)
- POLA1 (DNA polymerase alpha 1, catalytic subunit)
- PPP1CA (protein phosphatase 1 catalytic subunit alpha)
- PPP1CC (protein phosphatase 1 catalytic subunit gamma)
- PPP2R1A (protein phosphatase 2 scaffold subunit Aalpha)
- PPP2R1B (protein phosphatase 2 scaffold subunit Abeta)
- PTCH1 (patched 1)
- PTMA (prothymosin alpha)
- PTPN1 (protein tyrosine phosphatase non-receptor type 1)
- PTPN2 (protein tyrosine phosphatase non-receptor type 2)
- PTTG1 (PTTG1 regulator of sister chromatid separation, securin)
- RAB4A (RAB4A, member RAS oncogene family)
- RAB5B (RAB5B, member RAS oncogene family)
- RACGAP1 (Rac GTPase activating protein 1)
- RAP1GAP (RAP1 GTPase activating protein)
- RB1 (RB transcriptional corepressor 1)
- RCC1 (regulator of chromosome condensation 1)
- RELB (RELB proto-oncogene, NF-kB subunit)
- RGCC (regulator of cell cycle)
- RPA2 (replication protein A2)
- RPS6KB1 (ribosomal protein S6 kinase B1)
- RRM2 (ribonucleotide reductase regulatory subunit M2)
- RUNX2 (RUNX family transcription factor 2)
- SPAG5 (sperm associated antigen 5)
- STMN1 (stathmin 1)
- STMN2 (stathmin 2)
- TGFBR2 (transforming growth factor beta receptor 2)
- TK1 (thymidine kinase 1)
- TLE1 (TLE family member 1, transcriptional corepressor)
- TNNC1 (troponin C1, slow skeletal and cardiac type)
- TOP2A (DNA topoisomerase II alpha)
- TP53 (tumor protein p53)
- TP73 (tumor protein p73)
- TSC1 (TSC complex subunit 1)
- UBA1 (ubiquitin like modifier activating enzyme 1)
- UBE2A (ubiquitin conjugating enzyme E2 A)
- UHRF2 (ubiquitin like with PHD and ring finger domains 2)
- VIM (vimentin)
- WEE1 (WEE1 G2 checkpoint kinase)
- ZBTB16 (zinc finger and BTB domain containing 16)

Kinase: CDK1 (cyclin dependent kinase 1)
